Phenotype: vestibular dark cell degeneration
Species: Mus musculus
Database: Mouse Genome Informatics, Mammalian Phenotype annotations of single-gene genotypes
Description: degeneration or loss of the nonsensory epithelial cells that lie adjacent to the sensory structures in the utricle and in the ampullae at the ends of each of the semicircular canals
Identifier: MP:0004776
Parent terms: is a abnormal vestibular dark cell morphology

Genes whose perturbation gives this phenotype (1):
- Kcne1 (potassium voltage-gated channel, Isk-related subfamily, member 1): Kcne1<tm1Sfh>/Kcne1<tm1Sfh> PMID:11438691
